FXYD7 (Homo sapiens): relations recorded in curated interaction databases

FXYD7 interacts with APOE (BioGRID) [PMID 21163940]; APPBP2 (IntAct/BioGRID) [PMID 25416956, 32296183]; ATP1A1 (HPRD) [PMID 12093728]; ATP1B1 (HPRD) [PMID 12093728]; FABP3 (BioGRID) [PMID 12093728]; FABP4 (BioGRID) [PMID 12093728]; HNF4A (BIND) [PMID 14988562]; MAPT (IntAct) [PMID 35063084]; ONECUT1 (BIND) [PMID 14988562]; SGTA (IntAct/BioGRID) [PMID 25416956, 32296183]; TAF1 (BIND) [PMID 12808131].
FXYD7 is in a complex with ATP1A1 (IntAct) [PMID 14681455, 18075585, 19542013, 21228272, 25772291, 36926029]; ATP1B1 (IntAct) [PMID 14681455, 18075585, 19542013, 21228272, 25772291, 36926029].